LINC00616
Homo sapiens, Enrichr library lncHUB lncRNA Co-Expression

Set type: genes whose expression correlates most with the named gene across public RNA-seq samples
Resource: https://amp.pharm.mssm.edu/lnchub/

Genes (100):
ABHD12B, ADAM18, AKNAD1, AMBN, APCDD1, ARL4A, ASCL5, ASPSCR1, ATOH1, AXIN2, BAMBI, BARHL1, BMP4, BSX, C1orf232, C6orf15, CABP2, CCER2, CEP112, CNBD2, CST1, CXorf51A, CXorf51B, DKK1, DLX2,
DSG4, ERVMER34-1, FABP9, FAHD2B, FFAR1, FGF20, FGF3, FOXA2, GABRA3, GCG, GFY, GGH, GPR142, GPR50, GPR83, GRM8, GRXCR1, HDAC9, HES6, HOXC12, HSDL1, HTR1D, IGFBPL1, IL23A, IQCH,
KCNH6, KCNK16, KCNU1, KIF19, KREMEN1, KRT26, KRT28, KRT39, KRTAP1-4, KRTAP3-1, LHX3, LMNTD1, LY6G6D, MAD2L1, MINAR2, MSX2, MT4, MYH7B, MYO15A, NHLH1, NKD1, NKD2, NNAT, NOX3, ODC1,
OTOF, PKD1L3, PLA2G4D, POU4F3, PPY, PREB, PRR9, PSORS1C2, QSOX2, RAB26, REG3A, SHISAL2B, SLC1A5, SMYD2, SP5, STMN1, TCHH, TCHHL1, TIMCC, TMEM74, USH2A, VSIG8, ZNF479, ZNRF3, ZPLD1
